Organism: Drosophila melanogaster
Source: Gene Ontology annotations
Aspect: molecular function
Evidence codes: IBA biological aspect of ancestor; IEA electronic annotation; ISS sequence or structural similarity

Genes annotated directly (2):
- GatB (Glutamyl-tRNA amidotransferase, subunit B): contributes to, IBA; ISS PMID:26761199 | enables, IEA
- GatA (Glutamyl-tRNA amidotransferase, subunit A): contributes to, IBA; ISS PMID:26761199 | enables, IEA

GO term: glutaminyl-tRNA synthase (glutamine-hydrolyzing) activity
Catalysis of the reaction: L-glutamine + glutamyl-tRNA(Gln) + ATP = L-glutamate + glutaminyl-tRNA(Gln) + phosphate + ADP.
Identifier: GO:0050567
Parent terms: is a carbon-nitrogen ligase activity, with glutamine as amido-N-donor; is a catalytic activity, acting on a tRNA
